microRNA set: Arthritis
Species: Homo sapiens
Database: miEAA, HMDD precursor

microRNAs (7):
- hsa-mir-146a
- hsa-mir-15a
- hsa-mir-499a
- hsa-mir-140
- hsa-mir-214
- hsa-mir-155
- hsa-mir-346
